GO term: regulation of purine nucleobase metabolic process
Species: Saccharomyces cerevisiae S288C
Database: Gene Ontology annotations
Description: Any process that modulates the frequency, rate or extent of the chemical reactions and pathways involving purines.
Identifier: GO:0006141
Synonyms: regulation of purine base metabolic process; regulation of purine base metabolism
Parent terms: is a regulation of nucleobase-containing compound metabolic process; is a regulation of small molecule metabolic process
Regulates: regulates purine nucleobase metabolic process
Aspect: biological process
Evidence codes: IDA direct assay; IMP mutant phenotype

Genes annotated directly (1):
- PHO2 (Pho2p): involved in, IDA PMID:1495962; IMP PMID:1495962
